Organism: Mus musculus
Source: Gene Ontology annotations
Aspect: cellular component
Evidence codes: IEA electronic annotation; ISO sequence orthology; ISS sequence or structural similarity

Genes annotated directly (5):
- Ice2 (interactor of little elongation complex ELL subunit 2): located in, ISS; IEA; ISO
- Ice1 (interactor of little elongation complex ELL subunit 1): located in, IEA; ISO
- Ell (elongation factor RNA polymerase II): located in, ISS; IEA; ISO
- Cramp1 (cramped chromatin regulator 1): is active in, IEA; ISO
- Zc3h8 (zinc finger CCCH type containing 8): located in, ISS; IEA; ISO

GO term: histone locus body
A nuclear body associated with the histone gene locus that is thought to contain all of the factors necessary for histone mRNA transcription and pre-mRNA processing. In Drosophila, U7 snRNP is located in the histone locus body rather than the distinct Cajal body.
Identifier: GO:0035363
Synonyms: HLB
Parent terms: is a nuclear ribonucleoprotein granule
